Organism: Dictyostelium discoideum
Source: Gene Ontology annotations
Aspect: biological process
Evidence codes: IBA biological aspect of ancestor; IEA electronic annotation; IMP mutant phenotype

Genes annotated directly (11):
- dymA (dynamin like protein): involved in, IMP PMID:9880338
- hspA (chaperonin 60): involved in, IMP PMID:17332500; IBA
- adprt1A (NAD+ ADP-ribosyltransferase): acts upstream of or within, IMP PMID:32324907
- cluA (150 kDa protein): involved in, IEA
- DDB_G0278277 (hypothetical protein): involved in, IEA
- snfA (AMP-activated protein kinase alpha subunit): acts upstream of or within, IMP PMID:17332500
- timm10 (mitochondrial import inner membrane translocase subunit 10): involved in, IEA
- gemA (Ras-related GTPase): involved in, IMP PMID:21131095; IEA
- fszA (mitochondrial cell division protein): acts upstream of or within, IMP PMID:14665465
- fszB (mitochondrial cell division protein): acts upstream of or within, IMP PMID:14665465
- sdhA (complex II, flavoprotein subunit): acts upstream of or within, IMP PMID:35563430

Genes annotated directly: involved in, IBA (14):
DDB_G0278063, DDB_G0277307, DDB_G0293388, DDB_G0284627, phbA, DDB_G0267648, DDB_G0267492, vps13E, vps13B, phbB, tipC, vps13D, vps13F, vps13A

Genes annotated directly: involved in, IEA; IBA (5):
DDB_G0289465, DDB_G0293382, DDB_G0293410, DDB_G0291099, DDB_G0274475

Further genes annotated to more specific terms (48):
- acn9 (ACN9 family protein)
- aif (apoptosis inducing factor)
- atg1 (ULK family protein kinase)
- atp12 (ATP synthase mitochondrial F1 complex assembly factor 2)
- bcs1lA (mitochondrial ATPase)
- bcs1lB (mitochondrial ATPase)
- DDB_G0269220 (cytochrome c oxidase subunit VIb)
- DDB_G0269302 (hypothetical protein)
- DDB_G0270412 (hypothetical protein)
- DDB_G0270738 (hypothetical protein)
- DDB_G0270818 (hypothetical protein)
- DDB_G0272302 (hypothetical protein)
- DDB_G0273147 (hypothetical protein)
- DDB_G0273597 (hypothetical protein)
- DDB_G0275389 (hypothetical protein)
- DDB_G0275973 (hypothetical protein)
- DDB_G0276777 (hypothetical protein)
- DDB_G0278459 (hypothetical protein)
- DDB_G0278571 (hypoxia induced family protein)
- DDB_G0279697 (hypothetical protein)
- DDB_G0280243 (hypothetical protein)
- DDB_G0280367 (hypothetical protein)
- DDB_G0281505 (hypothetical protein)
- DDB_G0283573 (hypothetical protein)
- DDB_G0283865 (hypothetical protein)
- DDB_G0284263 (DNAJ heat shock N-terminal domain-containing protein)
- DDB_G0286765 (AAA ATPase domain-containing protein)
- DDB_G0287769 (hypothetical protein)
- DDB_G0288831 (hypothetical protein)
- DDB_G0288903 (hypothetical protein)
- DDB_G0289011 (hypothetical protein)
- DDB_G0289203 (hypothetical protein)
- DDB_G0289475 (hypothetical protein)
- DDB_G0290599 (hypothetical protein)
- DDB_G0291852 (UPF0551 family protein)
- DDB_G0292722 (hypothetical protein)
- DDB_G0293480 (hypothetical protein)
- DDB_G0293946 (DUF339 family protein)
- lyrm7 (LYR motif-containing protein 7)
- midA (DUF185 family protein)
- ndufs4 (ETC complex I subunit conserved family protein)
- nubpl (Mrp/NBP35 family protein)
- oxaA (hypothetical protein)
- oxaB (hypothetical protein)
- romo1 (reactive oxygen species modulator)
- taz (phospholipid/glycerol acyltransferase domain-containing protein)
- timm9 (mitochondrial import inner membrane translocase subunit 9)
- tom7 (translocase of outer mitochondrial membrane)

GO term: mitochondrion organization
A process that is carried out at the cellular level which results in the assembly, arrangement of constituent parts, or disassembly of a mitochondrion; includes mitochondrial morphogenesis and distribution, and replication of the mitochondrial genome as well as synthesis of new mitochondrial components.
Identifier: GO:0007005
Synonyms: mitochondria organization; mitochondrial biogenesis; mitochondrial organization; mitochondrion biogenesis; mitochondrion organisation
Parent terms: is a organelle organization
Child terms with annotated genes: mitochondrial fission (3); mitochondrial membrane organization (15); mitochondrial fusion (1); apoptotic mitochondrial changes (1); mitochondrial respiratory chain complex assembly (35); mitochondrial respirasome assembly (2)
